GO term: cell wall macromolecule catabolic process
Species: Aspergillus nidulans FGSC A4
Database: Gene Ontology annotations
Description: The chemical reactions and pathways resulting in the breakdown of macromolecules that form part of a cell wall.
Identifier: GO:0016998
Synonyms: cellular cell wall macromolecule breakdown; cellular cell wall macromolecule catabolic process; cellular cell wall macromolecule catabolism; cellular cell wall macromolecule degradation
Parent terms: is a macromolecule catabolic process; is a cell wall macromolecule metabolic process
Child terms with annotated genes: cell wall polysaccharide catabolic process (8)
Aspect: biological process
Evidence codes: IEA electronic annotation

Genes annotated directly: involved in, IEA (4):
ANIA_06470, ANIA_08969, ANIA_06405, ANIA_02719

Further genes annotated to more specific terms (8):
aglC, aglD, manA, manB, manC, manD, manF, mndB
